negative regulation of collateral sprouting
Mus musculus, Gene Ontology annotations

Any process that stops, prevents, or reduces the frequency, rate or extent of collateral sprouting.

Identifier: GO:0048671
Synonyms: down regulation of collateral sprouting; down-regulation of collateral sprouting; downregulation of collateral sprouting
Parent terms: is a negative regulation of cell growth; is a negative regulation of developmental growth; is a regulation of collateral sprouting; is a negative regulation of axonogenesis
Regulates: negatively regulates collateral sprouting
Child terms with annotated genes: negative regulation of collateral sprouting in absence of injury (1)
Aspect: biological process
Evidence codes: IBA biological aspect of ancestor; IDA direct assay; IEA electronic annotation; IGI genetic interaction; IMP mutant phenotype; ISO sequence orthology

Genes annotated directly (9):
- Epha7 (Eph receptor A7): involved in, IDA (occurs in retinal cell) PMID:19036963
- Fstl4 (follistatin-like 4): acts upstream of or within, IMP (occurs in retinal ganglion cell) PMID:24573299
- Ptprs (protein tyrosine phosphatase receptor type S): involved in, IMP PMID:22519304
- Ifrd1 (interferon-related developmental regulator 1): acts upstream of or within, IGI with Ngf PMID:18052984
- Rgma (repulsive guidance molecule family member A): involved in, ISO; IEA
- Bcl11a (BCL11 transcription factor A): involved in, ISO
- Ulk2 (unc-51 like kinase 2): acts upstream of or within, IMP (negatively regulates collateral sprouting) PMID:17389358 | involved in, IBA; IEA
- Fgf13 (fibroblast growth factor 13): involved in, IMP PMID:22726441
- Ulk1 (unc-51 like kinase 1): acts upstream of or within, IMP (negatively regulates collateral sprouting) PMID:17389358 | involved in, IBA; IEA

Further genes annotated to more specific terms (1):
- Spart (spartin)
